# ectopia lentis with ectopia of pupil

Organism: Drosophila melanogaster
Source: Alliance of Genome Resources disease annotations
Evidence codes: IEA electronic annotation

An eye disease characterized by displacement of the lenses and the pupils in association with other ocular anomalies that has material basis in homozygous or compound heterozygous mutation mutation in the ADAMTSL4 gene on chromosome 1q21.2.

Associated genes (1):
- loh (lonely heart): implicated via orthology, IEA based on ADAMTSL4 (Hsa), adamtsl4 (Dre)

Identifier: DOID:0111648
Synonyms: ectopia lentis et pupillae
Parent terms: is a autosomal recessive disease; is a pupil disease; is a Ectopia Lentis
